HDL LEVELS X LONG TOTAL SLEEP TIME INTERACTION (2DF TEST)
Homo sapiens, Enrichr library GWAS Catalog 2025

Set type: genes mapped to variants associated with a trait
Resource: https://www.ebi.ac.uk/gwas

Genes (35):
ABCA1 ALCAM ANGPTL4 APOB APOC1 ARNT2 ATP6V0A4 ATP6V1H CETP COBLL1 DHX8 DOCK6 FAM47E GALNT2 HNF4A KLF14 LILRB2 LIPC LIPG LPL LRRN1 MADD MMAB PABPC4 PCCB
PGS1 PSKH1 PSRC1 RSPO3 SBNO1 SPRED1 STARD3 TBL2 TMEM94 ZPR1
